microRNA set: acrosomal vesicle
Species: Homo sapiens
Database: miEAA, miRPathDB GO Cellular component mature

microRNAs (1):
hsa-miR-4468
